# molecular_function (part 3 of 3)

Organism: Mus musculus
Source: Gene Ontology annotations
Aspect: molecular function
Further genes annotated only to more specific terms: 17685
Evidence codes: IEA electronic annotation; ND no data

A molecular process that can be carried out by the action of a single macromolecular machine, usually via direct physical interactions with other molecular entities. Function in this sense denotes an action, or activity, that a gene product (or a complex) performs.

Genes annotated directly: enables, ND, continued:
Kbtbd4, Bnip5, Tmem131l, BC028528, Gm5862, Stpg1, Unc93a2, Xab2, Heatr5a, 4933430N04Rik, A530016L24Rik, Gm8246, Ccdc172, Tmem236, Gm11186, Gm6619, E030011O05Rik, T2, Setbp1, Gm14092, 4930404A05Rik, 1700011L03Rik, Ccdc63, Ripply1, Mon1b,
Gm5099, Szrd1, Gm11615, Ciroz, Gm12148, Mpped1, Gm13746, Rnf170, 4933435G04Rik, Lrrc56, Thap2, Gm3693, Gm30735, Pfpl, 4930474M22Rik, Vxn, Pcdhgb5, Gm14252, Gm10536, Dop1a, Prr11, Tnrc6c, Commd4, 5031426D15Rik, Gm15097,
Gm1647, Washc3, Gm16130, B230206H07Rik, Snord8, Pip5k1bos, Gm10706, Prr15l, Samt3, Gm15862, Leng8, 2310068J16Rik, Rhox4e, Bltp3b, Pcdhb20, Wdr89, Lims2, Gadl1, Gm11535, Gm14553, Btbd35f2, Trav12-2, Pramel13os, Bpifa3, 9430024E24Rik,
Gm15122, 9330020H09Rik, Zcchc2, 1700044K03Rik, Pla2g12b, Gm13411, Lemd1, 1810055G02Rik, Gm12610, Pcdhga5, 4921521D15Rik, 4933428M09Rik, Ttc27, Gm15413, Gm9932, Gpatch3, 2700089I24Rik, Gm10415, Trim80, Pyroxd1, 1700030C10Rik, Msantd5f8, Plac1, Gm10010, 1700007J10Rik,
Aasdh, Gm12063, Snrnp48, Gm14168, Msantd5l, Xlr5a, Gm13427, Samd10, Otulinl, Kcnmb4os1, Sanbr, Slc23a4, Cypt4, Ankrd55, Gm4208, 1700021J08Rik, Gm13402, Lbhd2, Gm14397, Scarletltr, Nlrp4a, Zfp512, Nomo1, Gm12764, Fbxo46,
Prr29, Gm13964, 1700011L22Rik, Rmi1, Ttpal, Tmem243, 1700018F24Rik, Arpp21, AY702102, Igdcc4, 2810471M01Rik, Krtap4-9, Gm13596, D030047H15Rik, Fam131a, Gm12305, Susd6, Gm15641, E330018M18Rik, D930015M05Rik, Gm4657, Nkpd1, Krtap4-22, 1700036G14Rik, 6430411K18Rik,
4931429P17Rik, Gm11944, Gm13348, Gm11381, Gm12114, Snord89, Rhox3c, BC061237, Pcnx3, Eml6, Gm11872, 4930488B22Rik, BC037039, Vmn1r126, Acss2os, 4930506C21Rik, Gm15948, Gm15395, 2310016D23Rik, Ndufa6, Sapcd1, Vmn1r65, Lhfpl1, Pigx, BC049715,
Slc35g3, 5330426L24Rik, Gm12781, Carmil3, Lcn9, Gm13564, Gm12923, U90926, Gm11707, Emc1, 4930510E17Rik, Gm13066, Gm15691, Tektl1, Flywch1, Gm4719, Fance, 4921522P10Rik, Cep15, Gm4128, C820005J03Rik, Gm12440, 1700001D01Rik, 1700047F07Rik, Gm15726,
Gm42321, Nr5a1os, Trav13-2, Snord49a, Gm15628, Gm14661, Ankrd52, Gm12121, Gm15008, Gm10505, Scamp4, 4930438E09Rik, Krtap10-22, Gm15907, 9030404E10Rik, E030025P04Rik, Vps13c, Krtap20-2, Nup37, Spice1, Hectd2os, Gm13027, Ttc13, Gm14662, Zfp1008,
Armh1, Lrrc8dos, Gm4419, Cntrl, Fam163b, Ccdc12, Gm15423, Gm4425, Snora7a, Igsf10, Tmem183a, Usp46os2, 2310057J18Rik, Sowaha, Gm16344, Lce3f, Cilp2, Gm12061, Gm13016, Lipo4, Tmem45b, Elmod3, Gm15704, Gm13256, Gm12374,
Gm4129, Trav3-3, Pate2, Gm5592, C530005A16Rik, Gm3047, Morn3, 2010013B24Rik, Cldn34c6, Vmn1r221, Pex39, Gm16055, 9830166K06Rik, Tigd4, A330048O09Rik, Gm13553, Mroh8, Tmem207, Gm14929, Gm12414, Vmn1r12, 4930556G01Rik, 4930430J02Rik, Zfyve21, Mss51,
Tmem89, Fam227b, Krt222, R3hcc1, 4930579G18Rik, Bpifb9a, Vsig10l, Shisa8, 3425401B19Rik, Spata6l, Tspan31, Ict1os, Brinp3, Gse1, Gm805, Gm6297, 1700126H18Rik, Bbip1, Scrn1, Fbxw18, 5031410I06Rik, Smim3, Ckap2l, 1700060O08Rik, A1bg,
Fam114a1, C730002L08Rik, Gm3594, 4930452G13Rik, Chchd5, Gm15675, Gm11100, Fam167a, Gm11266, Xrra1, 5430425K12Rik, Trav14-1, E330010L02Rik, Cntnap3, 4930470O06Rik, Klhl32, 1110028F18Rik, Tmem198, Lmntd1, Gm14250, Pdzk1ip1, Gm12688, Ccdc57, Tchhl1, Ccdc120,
Snord93, Vmn1r91, Xpnpep2, Tmem151b, Ttc34, Gm8633, 1700065L07Rik, Gm5144, Ccdc74a, B230369F24Rik, Inafm1, BC048602, 2210408I21Rik, Slc35f3, Susd1, Haus5, 1110059G10Rik, Wdr59, Krtap7-1, Psg16, Gm16049, Snord91a, Poc1b, Gm12204, 5330438I03Rik,
D130009I18Rik, Runx2os2, Appbp2os, Lppos, Gm13425, Pramel1, 2210417A02Rik, Vstm5, Leng9, D630045J12Rik, 1700020D12Rik, A030003K21Rik, Pramel14, Dctn3, 4921518K17Rik, Nipal2, Gm13660, Pldi, Arhgap27os3, Gm11691, Gm16019, Krtap10-26, Gm15650, Cgnl1, Necap2,
Rhox3h, 1700024B05Rik, Iqcf5, Nscme3l, Micos10, 1110059E24Rik, Trappc10, Gm12679, Gm16095, 4933416M07Rik, 4930461G14Rik, Gm15978, Inip, Gm11981, Krtap9-22, Tmem35b, Ccdc180, Cimap1a, Gm11611, Snord118, A930006I01Rik, Gm4524, Scgb2b20, Gm15857, Gm16267,
Gm12031, Gm15890, Mageb3, Gm11216, 4933433G08Rik, Susd3, Gm14684, Fam3a, Iqcj, 8430419K02Rik, Gm14093, Tmub2, Gm12239, Lrrc34, Prb1a, Rhox4c, Gm5591, Cyria, 1500009L16Rik, Vwa3a, Gm14319, 4931431B13Rik, 2600006K01Rik, Gpatch1, Lrrc57,
B430119L08Rik, Pno1, Bola1, Gpr162, Gm14155, Gm12786, Wfdc6a, Gm16280, Gm13093, Gm11750, Gm2109, 1700123O20Rik, BC020402, Gm15409, Gm13480, 1700030C14Rik, Depdc7, 1700054K19Rik, Gm16272, Fam91a1, 0610012D04Rik, Upk3bl, Gm12347, Oaf, Tmem255a,
Lenep, 4930459L07Rik, 1500026H17Rik, Olfm5, Gm16175, Ifitm5, Sys1, 2510009E07Rik, 2010003K11Rik, 4933440J02Rik, 4930552P12Rik, Kcnab3os, 4930522N08Rik, D730005E14Rik, A930002C04Rik, Bloc1s6os, Pdcl2, Tmem185a, Yipf7, Vmn1r77, B230112J18Rik, Phxr2, Nhsl1, Ms4a20, Cib3,
Defb25, 1700041A01Rik, Gm15288, 4930544D05Rik, B130011K05Rik, Gm13708, Mfap3l, Arf4os, Gm614, Lrriq3, Krtap4-21, Sox6os, Vmn1r31, Dram1, Vmn1r160, Rwdd4a, BC026762, Dbndd2, Gml2, I0C0044D17Rik, Itgb3bp, Gm12670, Gm13661, E030018B13Rik, Gm15334,
Gpr180, Rapgef4os2, Sofu1, Snord35a, Vmn1r59, Gm11832, Gm16234, 4932430I15Rik, 4930592I03Rik, Krtap2-20, Thsd7a, Zcchc14, 1110002E22Rik, Gm3364, Gm13994, Gm11528, Gpatch2l, Gm15898, Tex21, Iqch, Snora28, Tmem191, Gm15063, 2310031A07Rik, Lrrc27,
Phf11a, Mios, Gm15764, 9430018G01Rik, Gm16220, Ndufs6, Hapstr1, Rplp1rt, Cinp, Gm3858, 1700010D01Rik, Gpr137, D030056L22Rik, Megf11, Tmem8b, Gm12827, Cnot10, Gm3149, Gm7598, 4930433J02Rik, Ube4bos2, Scrn3, Rhox4d, Pierce1, AU040972,
Dcpp1, AI597479, Gm10874, Sox5os5, 2810049E08Rik, Gm11939, Gm16031, Swt1, Tmem260, Gm15614, Sft2d3, Gm2366, Tasor, Rtl8c, 4930502A04Rik, Gm12629, Tspan11, Gm15668, Klhl30, Pcnx4, Nps, 4933433F19Rik, Sez6l, H2-T27, 4930548K13Rik,
Gm12484, Spata31, Spata46, Asb16, Tmem209, B230110G15Rik, Vmn1r123, C2cd2, Gm12868, Lrrc42, Gm15729, Fam151b, Lgr6, Gm15402, Parm1, Gm14950, Gm13467, Gm9801, D14Ertd670e, 4930558J22Rik, Gm12146, Gm5890, A830052D11Rik, Gm14249, Gm14255,
Tm9sf3, Cimip1, Gm13920, 1700060C20Rik, Optc, Gm3411, Pramel24, Gm15940, Lrrc14b, Gm12596, Tmem218, Snora69, Mroh9, 6430590A07Rik, Ankrd22, 1700008N11Rik, Mxra7, Fbxw27, Gm2245, Susd4, Pwwp3b, 2410004I01Rik, Gm12050, 4930500F10Rik, Ckap2,
Tepsin, Snord110, Ndufb2, Cox7a2, Gm7580, Snord16a, Vmn1r168, Gm16180, Scart1, Gm8603, Gm15908, B230317F23Rik, Omt2a, Tdrp, 9430019J16Rik, Gm15831, 1700063H06Rik, Bend7, Tm9sf4, Gm12863, Gm12534, Speer1h, Baalc, E030044B06Rik, Chchd7,
Gm5941, Dcpp3, Vps9d1, Psmg4, Snora74a, 4930405H06Rik, Ypel5, A930006L05Rik, Mageh1, Gm12246, Ccdc7b, Dexi, Cldn34c1, Mtcl3, Gm10375, 2310043O21Rik, Scgb2b2, Gm7628, Gm14019, Prkag2os2, 4930598F16Rik, Fam221b, Snord42a, 2010001A14Rik, Gm11521,
Muc16, Gm12930, Sh2d5, Gm15976, AB010352, Atp6ap1l, Fam216a, Prr12, D430041D05Rik, Gm12841, Gm4258, Gm382, Flacc1, Gm15880, 2010110G14Rik, Gm13524, Ccdc169, Gm4872, Rbbp8nl, Gm5795, Gm11482, Sirpd, Gm12343, Msantd5, Gm16341,
Krtap4-1, Gm13056, Krtap6-3, Trp53i13, Fam199x, Gm11571, Fam43a, Snord23, Mturn, Tmem94, Krtap9-5, Gm12649, AI606473, Spata31e2, Mbd6, Gm4262, 1700001J03Rik, Gm14235, 4930589L23Rik, Spata31f3, Vmn1r118, Scarna2, Far2os1, Gm11250, Tmem139,
Ms4a7, 2610204G07Rik, Gm11706, Gm6634, Scgb1c1, 4930432O09Rik, BC042761, Lrrc74b, Snord61, Rbm34, Tbx3os2, 4930483O08Rik, Zfpl1, Tanc1, Spindoc, 4930505N22Rik, 2310009B15Rik, Eeig1, 1700063O14Rik, Gm14809, Gm16193, Specc1, D130043K22Rik, Kank4, Krtap31-2,
Arhgap27os1, Gm13330, 9030625G05Rik, Fhitos, 4930553E22Rik, Gm12828, Gm10439, Lce1e, Ccdc136, Gm13405, Magea6, Cyb5d1, 4930434B07Rik, Scgb2b11, Phf2os1, F730311O21Rik, Zbtb8a, Tmem238l, Gm13589, Fam133b, Gm14095, Gdap10, A930009A15Rik, Gm16577, Cenpw,
Zc3hav1l, 1600029I14Rik, 4930412M03Rik, 1700046C09Rik, 4930539C22Rik, Sapcd2, Gm3510, Defb26, 4930458B22Rik, Krtap3-2, Fbxw17, Klhl25, 1700066O22Rik, Cfap97d2, Tmem200c, Lratd1, Rmi2, Gm13667, Zbtb11os1, Gm13575, C87436, Pcdhgc5, Gm14009, 1700109G15Rik, Higd1a,
Gm11640, Gm16294, Poc5, 4930481B07Rik, Snord88a, Pcdhb2, Prrt3, Gimap1os, 4930425O10Rik, 4930547E08Rik, Gm13554, Aknaos, Gm11464, Jrkl, Adgrf2, Pramel6, 2410002F23Rik, E230013L22Rik, Wdr83, Tlcd1, Speer4f1, Ptprtos, Gm2155, Gm13257, Rbm43,
Gm15612, Gm5524, Gm2800, Mettl26, A930024N18Rik, Smbd1, Trappc13, Raxos1, Krabd5, Gm9898, Gm14110, Gm12200, Ankef1, Lkaaear1, Gm14858, Ppp1r18os, 4930434O05Rik, 1700027F09Rik, Gm2516, Acss3, Fam171a1, Gm11967, Clptm1l, Gm15498, Rnase11,
4930539M17Rik, Gm12409, C330019F10Rik, Rsph3b, Gm15346, Cdcp3, Yif1b, Zfp469, 4930477N07Rik, Pramel26, 2900005J15Rik, Gm13335, 1700120G11Rik, Sh3bgr, Fndc8, Gm11419, Gm15891, Gm6116, R3hdm2, Slitrk5, Pabir2, 1810009A15Rik, Pramel41, Gm14062, Snora52,
Vmn1r167, Gm16239, Snord12, Nckap5l, Gm10373, Vmn1r85, 1700012B07Rik, Atxn7l1, Gm12126, Asb17, Gm14010, Itpripl1, 2410124H12Rik, C230066G23Rik, Pou2af3, Snord38a, Armcx2, Serf1, Rnf32, Fam217b, 4930547E14Rik, Gm7361, Gm12711, Pced1a, Gm11399,
Ct55, Ormdl3, Gm9, Runx2os3, 2610020C07Rik, Fgd6, Slc38a12, Donson, Mrps33, 4930443O20Rik, Defb22, Krtap20-24, Gm4710, Cypt12, Rcbtb2, Gm10369, Gm12316, Sdhaf1, Fbxw19, Ms4a14, Gm11378, Gm13923, Teddm3, Ydjc, Obp2b,
Odad4, Msantd5f2, 4930571N24Rik, Gm13817, Gm12315, Ralyl, Fndc11, Ccdc184, 4930515L19Rik, Gm11682, Ndufa3, Gm13053, Gm13556, Gm11309, Ccdc28b, Gm16075, Wdr26, Nat14, Gm16122, D930007P13Rik, Tmem134, Gm14198, 4933405E24Rik, Gm15579, Krtap19-5,
Scgb2b3, Lyrm1, Ubl3, Clmb, Bpifb2, 1700022H01Rik, 6430571L13Rik, Txnl4a, Cyp4x1os, Krtcap3, Gm15486, Gm11831, 4930429D17Rik, 1700096K18Rik, 1110004F10Rik, Tmem161a, Sec14l4, 4930509J09Rik, Mipepos, Vmn1r117, Nudt8, Lrrc9, Tango6, Gm10791, Gm16321,
Mtx2, 4930428D20Rik, 1700003E24Rik, Rhox3f, 4933411E08Rik, Gm9895, Gm14798, Phgr1, Scrn2, Cldn34c4, 1700027H10Rik, Abhd11os, 4930583P06Rik, Zfp1001, 4933430M04Rik, Smim26, 4933407I08Rik, Vmn1r103, Gm13485, Plekho2, Tspyl4, Spmip3, Gm14286, Gm8094, Gm13096,
Cmtm5, Gm6598, Pramel11, 1700065J11Rik, Gm15458, Manbal, Snord2, Naif1, Gm14023, 1700029H14Rik, Rmst, Gm14272, Spata31d1e, Lratd2, Fbxo42, Gm12436, 4930527J03Rik, Gm3099, Speer4a2, Minar2, Cd164l2, Gm5878, Gm14264, Krabd3, Krtap1-3,
Tmem168, Psmd8, Trav9d-1, Ccdc183, 9930022D16Rik, Ccdc146, Gm7457, Gm12092, Smim11, Chct1, Gm10556, Gm16240, Iffo2, Zmym1, Gm12056, Fam110a, Cnih1, Cdcp2, Zfand3, Prickle3, Cep112it, Hgh1, 4933408A14Rik, Pcdhb21, Ankrd40,
Cog7, Tspan32, Glod5, Dcaf8, Pcnx2, Csmd3, Gm16253, Gm15492, Kansl1l, 1700067P10Rik, 9430073C21Rik, Tmem270, 1700065O20Rik, Borcs7, Atxn7l1os2, 2510003B16Rik, Kir3dl1, Gm9758, 2810432F15Rik, Vmn1r113, Fam170b, Fbxo24, Isoc1, 4930573C15Rik, Filip1l,
Dmac1, Knl1, Amtn, Klhl26, Muc6, Tmem92, Ccdc117, Snora61, Fam24a, Klhl35, Prame62, 1600019K03Rik, Srsf11, Ndufaf3, 2310030G06Rik, Gm11368, Smdt1, Lrrc73, Ankrd12, Krtap20-21, Mppe1, Gm16222, Gm11770, C330013E15Rik, Tex13d,
Firrm, Gm128, 4933429K18Rik, Oosp1, Ankrd16, Gm11782, Bpifa6, Ssmem1, Arhgap27os2, 2810013P06Rik, Scgb1b2, 1810012K08Rik, Rbm33, 5730403I07Rik, 4930590L14Rik, Armcx5, 4930483J18Rik, 5830487J09Rik, D630010B17Rik, Rmdn1, 4930480K15Rik, Arl9, 4933421D24Rik, Tmem192, Lactbl1,
1700010I14Rik, Gm15512, Rgsl1, Gm11788, 4930444E06Rik, Platr26, Tekt4, Gm10488, Gm15637, Gm8013, Gm7616, 1700012H19Rik, Gm13200, Snord19, 1700003D09Rik, Gm3830, Gm13184, 2310079G19Rik, 4930413G21Rik, Ccdc122, Dctn5, Pdzph1, 4933425D22Rik, Pramel21, 2410022M11Rik,
Gm9888, Cfap96, Trav14-3, Gm16086, Lce1i, 4833415N18Rik, Krtap5-1, A630014C17Rik, Crip3, Gm12336, Cfap210, Gm1993, Syndig1l, Commd9, Tmem52b, 4933409G03Rik, Hid1, Smim41, Hmgxb3, Mroh1, Afg2b, Gsg1l, Gm10510, Krtap12-23, Cylc1,
1700012B09Rik, 1700101I11Rik, Pgap6, Gm10785, Mphosph8, Oser1, Ccdc179, 4632428C04Rik, 5730460C07Rik, 4732416N19Rik, 1700112K13Rik, Plxna4os1, Krcc1, Gm16093, Crispld1, Ppnr, 4930540M03Rik, Lrrc51, Gm12853, Trav7-1, BB218582, Lypd8, Cstad, 6720427I07Rik, Tmem167b,
Gm6961, Gm15567, Cox6b2, Gm15872, BC046251, Mtfr1l, 2010103J01Rik, 9030624G23Rik, Gm15551, Cfap97, Ccdc200, 2310003L06Rik, Rtl6, Gm12542, Krtap20-23, A530010F05Rik, Rsph10b, 2410006H16Rik, 2010001M07Rik, Gm12867, Gm16126, 4930419G24Rik, Spmap1, Gm13441, Cog5,
Ccdc85a, Ap5s1, Pabpc5, Fam222b, Tmem171, Tmppe, Gm13067, Ogfrl1, Vmn1r151, Smim45, 2810455O05Rik, Defb36, Gm13658, Tmed5, 9530034A14Rik, Diras2, Sir2l1, Oosp2, 4930479H17Rik, Gm11959, Magea4, Tex46, Gm13814, BC061195, Gm4278,
Gm15541, Tmem167, Lurap1l, B330016D10Rik, Cfap52, 5530400C23Rik, Gm15408, 1700084C06Rik, Gm13860, 4933424G05Rik, Dnaaf9, Ccdc17, 4921509O07Rik, Gm16350, Nsl1, Btbd35f18, 4930407I10Rik, Gask1b, Gm4787, Luzp1, A730017L22Rik, Spc25, D930030I03Rik, Rhox7a, Fam186a,
Golm1, Btbd35f7, 4933406G16Rik, Sergef, Snora41, Gm5938, LTO1, Cops7b, Cdrt4, Smim29, Phf20l1, Gm10643, Fam187a, 1700092K14Rik, Dnajc21, Ccdc102a, 1700061F12Rik, Mroh3, 8030443G20Rik, Gm6878, Simc1, 1700039M10Rik, Gm16183, Pdzd9, Ofcc1,
A330069K06Rik, Gm14743, Rft1, Scarna13, Gm15699, Gm6370, Unc93a, Foxd2os, 3110009F21Rik, D830035M03Rik, 4930453N24Rik, 4930408K08Rik, Wdr27, Gm12932, 4930556J02Rik, 1700013N06Rik, Sugp2, Gm4640, Psg27, Gm15156, Tmem39b, Gm14540, Gm16336, Gm13344, Gm15348,
Gm16014, AF357341, Gm14288, Tex36, Plekhd1os, Krt24, Cd300c, Snord64, Actr3b, Ccdc14, Gm15969, BC005624, Smim12, 4930578I06Rik, Nckap5, Timmdc1, Ldoc1, Galnt9, Ms4a4c, Rmnd1, Gm14199, Lhfpl7, Psors1c2, Creld2, 1700020N01Rik,
Glipr1l2, Cdhr18, C1qtnf4, Sned1, 4930518C09Rik, Fbxo40, A630050E04Rik, Zfp3, Vmn1r129, Tmem255b, Prr30, Tmem140, 3110021A11Rik, 1700013D24Rik, Dda1, Mrpl38, Ddit4l, 4933430L12Rik, Krtap6-5, Gm16013, Cysrt1, 2210017I01Rik, Cdiptos, Mrpl48, S100pbp,
Gm16188, Cfap20dc, Cfap300, 4930486F22Rik, Far2os2, Gm11724, Nrip3, Gm11413, 4930556J24Rik, 4930406D18Rik, Runx2os1, Trav9-1, 1700054M17Rik, 5330411J11Rik, Fancd2os, Gm10033, Lrrcc1, Gm13569, Arv1, Gm11579, Lrrc37a, Cox19, Fam131b, 4930455J16Rik, Gm13412,
Lrrc75a, Gramd2b, Gm44113, Tlcd5, D630039A03Rik, Lrit3, Gm11842, 4833403J16Rik, Lpcat2b, Tmem178b, 4933416I08Rik, Apol6, 4831440E17Rik, Adam39, Gm15762, Asb15, Gm12580, Vmn1r175, Lrrc46, A030001D20Rik, Gm13073, Etos1, Gatd3a, Gm4871, 1110038F14Rik,
Gm13029, Gm13465, Cylc2, Ubr7, Gm12762, 6330415B21Rik, Ccdc150, Gdpd4, 4930401O10Rik, 4933401D09Rik, 4930413E15Rik, C330004P14Rik, Macir, Gm10635, Mix23, Gm14169, Cdan1, Filip1, Cldn25, Gm15562, Gm13442, Gm16195, Catsperd, 4930405L22Rik, Gm14102,
Btbd35f26, Bltp3a, Gm16554, Gm15934, Ttc39b, Gm15819, Lrrc71, 4632411P08Rik, Vmn1r116, Gm16271, Ammecr1, 2210411M09Rik, Enox1, 4930434J06Rik, Gm13211, Mslnl, Gm13074, Gm6938, Gm4884, Gm15775, Gm13530, 4921524L21Rik, Eppin, Tmem132c, 1700016P04Rik,
Sec14l3, Gm11468, Snora5c, Nlrp9a, Krtap19-9b, Gm13990, Itpripl2, Olfml1, Cep78, Arhgap12, Gm15123, Gm11587, Mdfic2, Ankrd66, Gm11731, Gm13091, Tm4sf4, Samt4, Gm8297, 1700020N18Rik, A130030D18Rik, Pramel44, Cfap141, 4930579M01Rik, D17Ertd648e,
Snx24, Gm8247, Zpbp, Snora23, Tmem143, Gm831, Apol8, 4930551O13Rik, Qtgal, Rbm48, 4930522H14Rik, Gm12949, 1700061E17Rik, Gm15716, Atp5mk, C030032O16Rik, Commd2, 4930402K13Rik, Ints14, Zmat5, Gm16564, Gm10685, 4931403G20Rik, Prp2, Snord96a,
Gm6569, Potefam3c, Actrt2, Sbp, 4930404I05Rik, Vcf2, Ndufb8, Krtap4-8, Gm14242, 1700015I17Rik, Slc7a6os, 4930526L06Rik, Gm9054, Tmem106a, Gm14718, Gm11815, Gm2012, 4930517E11Rik, Apol9b, Ctxn3, Vmn1r68, Slc39a9, Ajm1, Rhox4b, 1810010H24Rik,
Rhox2d, Cimip2a, Bcl7c, Gm15200, Gm13748, 4930529K09Rik, Gm14965, 4930528G23Rik, Gm12153, Tiprl, Taco1os, Snora43, Tvp23a, 1700041C23Rik, Amigo3, Rundc3b, 4930478K11Rik, Gm15706, 3110083C13Rik, Potefam3e, Tcp11x2, Gm13715, Gm16064, 1110032F04Rik, 4732419C18Rik,
Urgcp, Gm4553, Gm16172, Gm15420, Pnma1, Fbxw24, D830044D21Rik, Gm15569, Defb45, 2810025M15Rik, Gm11657, Gm16105, Cybc1, Gm12130, Odad1, A430048G15Rik, Gm11837, Zc3h6, Gm10489, Cerox1, Gtsf2, Gm5106, Ttf2, Tns4, Gm12536,
Lrrc72, Zfp593os, Cracdl, Gm11592, Gm12590, Gm5111, A030005L19Rik, Fbxw25, Ift140, C030037F17Rik, 1810012K16Rik, Tm2d3, 4930474G06Rik, Lrr1, E330016L19Rik, Gm11210, Astx6, Lrrc17, Msantd5f4, Dph7, A730065G17Rik, 4931429L15Rik, 4930527A07Rik, Gm16553, Gm14640,
Lrrc36, Cfap410, Iglon5, AB041806, Ccdc158, Tmem267, 1700047E10Rik, 4930597A21Rik, Ism2, Gm12648, Gm12243, Krtap10-27, 4933439J24Rik, Fam149b, Gm7609, Fyb2, Rhox9, B230319C09Rik, E130114P18Rik, A730081D07Rik, Cfap57, 4930505M18Rik, Krt28, Vsig2, Wfdc6b,
Tex50, 6530411M01Rik, 1700074H08Rik, BC051537, Gm10823, Mcur1, Gm11455, Fam53c, 4930539N22Rik, Gm14167, Taf1d, 2810454H06Rik, Jcad, Gm11851, Gm12037, Spata31d1a, Ocstamp, Spata31e5, Gm15894, Gm15389, Egfros, Trabd, Gm12524, Haghl, Atg9b,
Magea9, G630093K05Rik, Btbd35f10, D3Ertd751e, Ikbip, Wsb2, Gm15404, Ms4a13, Snord35b, Dipk1b, Ceacam15, Slc35g1, Tmem174, Tanc2, Ccdc60, A230056P14Rik, Elapor2, 1700012A03Rik, Golm2, Lrrn2, Bpifa2, Gm3415, Muc19, 4930526H09Rik, Gm16028,
Gm16552, 4930487H11Rik, Lin37, Ccdc9b, 5330411O13Rik, Wdr53, Klrg2, Tusc1, Cenpo, 9130008F23Rik, 9530046B11Rik, 1110035H17Rik, Gpr155, 5031439G07Rik, Zc2hc1a, Gm16117, Gm10855, Sh3bgrl, Gm11364, Gm13115, Tm4sf20, 2610303G11Rik, Nr2c2ap, Lcn4, 4930505K13Rik,
Gm13446, 2310061I04Rik, Vmn1r184, Slc9b1, Redrum, Gm14978, Spata31h1, Adgra1, Tex9, 2310002D06Rik, Fam174c, Lce3e, 4930547H16Rik, 4833407H14Rik, Prr32, 1700045H11Rik, Slc35f5, Higd2a, Commd3, Vps37d, Armh3, Zfp474, 4930533D04Rik, Gssos1, 1700060C16Rik,
Pramel33, Cep112, 2010015M23Rik, Mplkipl1, 9530062K07Rik, Tunar, 1700016F12Rik, Gm14209, 4933426K07Rik, Gm13840, Ptchd1as, Gm9754, Prr14, Btbd35f28, Lrrc45, Gm10466, Trav7n-4, Ccdc149, Gm15601, Firre, Krtap27-1, Fank1, Gm13822, 8030455M16Rik, Snord15b,
Pramel29, 4930445N08Rik, Gm11820, 4930429F24Rik, Pcdhb17, Larp4b, 5430401F13Rik, Spag7, Gm5901, Rhox2h, Gm12802, Lrrc74a, Gm5169, Gm15756, Psg28, Nxpe3, Ints1, 9130410C08Rik, 4930407I19Rik, Gm5797, 1700041I07Rik, 4930525D18Rik, Ppp1r18, Gm13174, Gm12290,
Qng1, Gm12927, Sntn, Gm13709, Rapgef4os1, Ankrd50, AW112010, Ormdl1, Gm14616, Akap14, Fam216b, Defb21, 4930597G03Rik, Tbc1d31, Ccdc70, Fbxw22, Mapk1ip1l, Gm12823, Tigd3, Ccdc190, Gm16302, 4933424L21Rik, 4930583I09Rik, E130112N10Rik, Efcab14,
Tmem71, Gm5168, 2210420H20Rik, Krtap4-26, Gm13017, AI429214, 4930562C15Rik, 4933424H11Rik, Adck1, Krtap16-3, 4930453H23Rik, Pcdhgc4, 1700031A10Rik, Ypel2, Marchf11, Mettl5os, Gm12264, Focad, 2310015K22Rik, Topaz1, Scgb1b12, Saxo5, 9630013K17Rik, G630025P09Rik, 2900093K20Rik,
Fndc1, 4930425K10Rik, Axdnd1, Cimip7, Cenpl, 1700066J03Rik, 1700088E04Rik, D5Ertd579e, Gm16230, 1700108N06Rik, 4930448I18Rik, Gm12702, Aurkaip1, Gm11681, Snhg7, Gm973, Gm15127, 1700025J12Rik, Fam43b, Ccdc182, Gm13262, Fhip2b, Efcab10, Gm12158, Rergl,
Defb12, Pcdhgb6, Gm15594, 9430069I07Rik, 4930554H23Rik, 4831440D22Rik, AW551984, Gm14061, Mup17, Fam234a, Cspg4b, Ccdc134, Tusc2, Gm13322, Tmem170b, Strip2, Gm15091, Bach2it1, Pramel17, Mpped2, 4930488N15Rik, Pcdha8, Gm16083, 1700019F05Rik, Pigh,
Snord45b, Riiad1, Arhgef40, 5033417F24Rik, Atosb, Ccdc30, Gm16052, Gm11917, Ctrcos, C78283, Rsrc2, 4933404K08Rik, Pramel20, Gm12971, Hspb9, 4933416O17Rik, Snrnp25, Slitrk1, Vsig8, D630011A20Rik, Dcst2, Ldaf1, 4930422C21Rik, Gpr146, Krtap19-3,
Gm14342, Irgq, Tmem132b, Ccdc32, 5730455P16Rik, 0610039H22Rik, Ccdc137, Cmc2, Lrrc25, 4930521O17Rik, 4921536K21Rik, Slc61a1, Timcc, 4930456L15Rik, C130074G19Rik, Gbx2, 1700020M21Rik, Dcaf12l2, 4933433N18Rik, Snord98, 4930441J16Rik, Gm11377, Pbdc1, Bcas2, 1700034J05Rik,
Gm12018, Armcx4, Trp53tg5, Gm4285, Hoatz, 4931430N09Rik, Rwdd1, Prr18, 1700095K22Rik, Spmip10, Wdr20rt, Gm11659, Vmn1r71, Gm11751, Gm3289, Gprin3, Fibin, Gm12238, Gm13648, Gm12069, Prrg4, Gm14329, Mycbpap, Gm11497, Card19,
4930455C13Rik, Defb41, Selenov, Vmn1r209, Magea5, 4930445B16Rik, Tpbpb, Drc10, Gm12756, Gm4131, Ttc29, Msto1, Gm15221, Gm16279, Spg21, Nrg3os, Cuedc1, Aknad1, Palm3, Nfilz, Ccdc73, Snora75, Gm13393, Adprm, Megf8,
Gm12996, Gm16161, AA986860, Gm14014, Arpin, Ankrd68, 4930447F04Rik, Krtap8-1, 4930592C13Rik, Smyd4, Gm1992, Tgds, 4930567K12Rik, Mrpl50, Phldb1, Tmem126a, 1700119H24Rik, Marchf10, 2010320M18Rik, D530014G21Rik, Gm17266, Gm12909, 1700083H02Rik, Wfdc1, Eddm13,
Sertm1, Tmem217, BC048679, Foxo6os, Mtag2, Dnajc12, 4632404M16Rik, Asb5, Gm15669, Ccdc167, Cfap251, 1700096J18Rik, Tex55, 1700008B11Rik, 4930482G09Rik, D630014O11Rik, A530053M12Rik, 3110040N11Rik, Rell1, Gm16131, Nudcd1, Ciao2b, 4833420G17Rik, Gm3287, Gm11915,
Mup14, 9430085M18Rik, 1700039M15Rik, Bltp1, Astx3, Gm14507, Hsdl2, Gm14341, 4930422M22Rik, Gdap2, Bcl2l13, Prr36, 4930557J02Rik, Gpr137b, Lrrc58, Armcx6, Gm14091, Gm11537, Lrit2, Ammecr1l, Gm6999, Tmem130, Stmp1, Pmfbp1, Plekha6,
E130116L18Rik, Cdnf, Tcp11l2, Washc4, 1700007P06Rik, B230364G03Rik, Lncucc1, Gm2030, 8430432A02Rik, Gm11505, Gm13010, Spag11b, 4933433H22Rik, Pex11g, Gm14549, Gm3772, Nphs1os, Lurap1, Lrrc24, Mansc4, Cenpn, Txlnb, Chd9, Bcl7b, Vmn1r194,
Rassf4, 4930505G20Rik, Gm11674, 4930444M15Rik, 4930553P18Rik, Tex56, Vmn1r183, Gm13599, Kics2, Ct47, Vmn1r55, Gm13838, LOC102640985, Ccdc171, Ccdc127, A930006K02Rik, Ints8, Zcchc10, 1700008O03Rik, Gm15247x, 2900057B20Rik, Sco1, Pard3bos2, Tvp23bos, Gm4013,
Tmem263, A430090L17Rik, Cpped1, Clrn2, Ncbp2as2, Gm15093, Gm11166, Fam120aos, Pcdhac1, Lrrc63, Vmn1r69, Ceacam12, 2900042K21Rik, Krtap17-1, 4933430H16Rik, 8430431K14Rik

Identifier: GO:0003674
Synonyms: molecular function
Child terms with annotated genes: cytoskeletal motor activity (112); catalytic activity (5648); signal sequence receptor activity (18); structural molecule activity (901); transporter activity (1237); binding (14387); electron transfer activity (51); antioxidant activity (77); cargo receptor activity (84); protein folding chaperone (81); translation regulator activity (61); nutrient reservoir activity (4); molecular transducer activity (2585); molecular adaptor activity (1313); molecular function regulator activity (2524); molecular carrier activity (311); transcription regulator activity (1718); general transcription initiation factor activity (48); molecular sequestering activity (113); molecular template activity (2); fusogenic activity (43); ATP-dependent activity (600); RNA folding chaperone (7); protein-containing complex destabilizing activity (19); protein-containing complex stabilizing activity (9); pore-forming activity (41); membrane destabilizing activity (7); molecular tag activity (13); membrane bending activity (3); translation factor activity (83)
